# regulation of peptide hormone secretion

Organism: Homo sapiens
Source: Harmonizome dataset GO Biological Process Annotations 2015
Set type: biological process

Any process that modulates the rate, frequency, or extent of the regulated release of a peptide hormone from secretory granules. (Gene Ontology, GO_0090276)

Genes (189):
AACS, ABCC8, ACVR1C, ADCYAP1, ADRA2A, ADRA2C, AKAP5, ARRB1, BAD, BLK, BMAL1, BMP8A, BRSK2, C1QTNF12, C2CD2L, CACNA1A, CACNA1C, CACNA1D, CACNA1E, CACNA2D2, CAPN10, CARTPT, CCL5, CD38, CDK16,
CHD7, CHRM3, CLOCK, CLTRN, CNR1, CPT1A, CRH, CRHBP, DOC2B, DRD2, EFNA5, ENSA, EPHA5, FAM3D, FFAR1, FFAR2, FFAR3, FGA, FGB, FGG, FKBP1B, FOXA2, G6PC2, GCG, GCK,
GHRH, GHRHR, GHRL, GHSR, GIP, GIPR, GJA1, GLP1R, GLUD1, GLUL, GPER1, GPLD1, GPR68, HADH, HIF1A, HMGCR, HNF4A, HTR2C, IFNG, IL1B, ILDR1, INHBB, INS, IQGAP1, IRS1,
IRS2, ISL1, ITPR1, ITPR2, ITPR3, JAK2, KCNA5, KCNB1, KCNC2, KCNG2, KCNJ11, KCNS3, LEP, LRP5, MARCKS, MCU, MIDN, MTNR1B, MYRIP, NDUFAF2, NEUROD1, NKX6-1, NLGN2, NOS2, NPFF,
NR0B2, NR1D1, NRXN1, OGA, OXCT1, PASK, PAX6, PAX8, PCK2, PCSK1, PDE3B, PDE8B, PDX1, PER2, PFKFB2, PFKL, PFKM, PHPT1, PIM3, PLA2G6, PPARD, PPP3CA, PPP3CB, PRKACA, PRKACB,
PRKACG, PRKAR1A, PRKAR1B, PRKAR2A, PRKAR2B, PRKCA, PRKCE, PRKN, PSMD9, PTPN11, RAB8B, RAP1A, RAPGEF3, RAPGEF4, RASL10B, RBP4, REST, RFX3, RFX6, SEC11A, SEC11C, SERP1, SFRP1, SIDT2, SIRT4,
SLC16A1, SLC25A4, SLC25A5, SLC25A6, SLC2A1, SLC2A2, SLC30A8, SLC8B1, SNAP25, SOX4, SPCS1, SPCS2, SPCS3, SREBF1, SRI, SSTR3, SSTR5, STX1A, STX4, STXBP1, STXBP4, STXBP5L, SYBU, SYT5, SYT7,
SYT9, SYTL4, TARDBP, TCF7L2, TFAP2B, TNF, TNFSF11, TRH, UCN, UCN3, UCP2, UQCC2, UTS2, VAMP2

Link: http://amigo.geneontology.org/amigo/term/GO:0090276
